SP9 (Sp9 transcription factor)
Homo sapiens, ChEA3, GTEx co-expression library

Content: the 300 genes whose expression follows the factor's most closely across GTEx samples

Co-expressed genes (300):
JAKMIP1, FBXL16, DCTN1-AS1, CYP46A1, NECAB2, GAD2, NSG2, LRRC7, ARPP19, GRIN2B, LINC01551, CAMKV, FOXG1, ACTR3B, LRTM2, GABRA4, SH2D5, SMIM45, ARF3, SLC25A23, SOWAHA, KCNF1, KCNQ3, SOX1-OT, GAD1,
YJEFN3, NETO1, PPP2R2B, LRRTM1, DGKB, NGEF, TUNAR, PPP3CA, DLX6, SLC32A1, CFAP20DC-AS1, PPP3R1, CACNA1E, ST8SIA3, PRMT8, DRD1, CTXN1, PLPPR5, AKAP5, PTPN5, NCDN, LINC01122, PLPPR3, GNAL, PIANP,
KCTD17, CACNG4, ARNT2, EFNB3, DCX, RPRML, C1QTNF4, DACH2, C2orf80, TSPAN7, CACNG3, GNG7, INSYN2A, LINC00290, GRIA3, PPP1R1B, CORT, SNX32, DLGAP3, AP1S1, PLPPR4, LIN28B-AS1, BAIAP2-DT, HPCA, KCNIP1,
MAPK1, ADGRB2, WNT10B, HTR6, SLC1A2, VSTM2A, KCNH4, NRSN1, SHISA7, HSPBP1, RIMS4, LMTK3, EPHX4, CDK5, LGI1, RAB40B, STK32C, CDH8, KCNK4, CAMK1G, PPP4R4, DLG4, CSRNP3, ANKS1B, PDE1B,
CRACDL, ITPKA, GABRA2, SYT5, CDK5R2, IDS, AJAP1, PPP2R2C, SNTG1, THRA, KIRREL3, PPP1R16B, HCN2, SYNPR, PSD, PRKCB, DPF1, GABRB3, FKBP1B, CELF5, ELMOD1, LINC01616, LAMP5, CASKIN1, GRM3,
SEPTIN5, C4orf50, GPR158-AS1, ANO3, LMF1, LRRTM2, PCDH8, ATP2B1, GABRA5, RAPGEF4-AS1, LRRTM3, MYT1L, CHRM1, DLGAP2, ARHGEF9, JPH4, TAGLN3, PTPRN2, ARPP21, PCP4, LZTS1, NCAN, CPLX1, SORCS3, FRMPD4,
CDH9, ASPNAT, DLG2, GNAO1, ICAM5, JPH3, CHRNB2, FAM237A, CALM3, GPR6, GPR88, KCNJ4, ELFN2, SLC6A1, ADGRB1, PLPPR1, RGS7, OTOF, MAP3K10, FAM171A1, PLCB1, LINC02525, ABI2, CGREF1, SYNDIG1L,
SHISA9, CSPG5, CA11, SERP2, GPC5, RGS20, FAM171B, VSTM2A-OT1, CCDC106, CIT, MZT1, ASTN1, PNMA2, ARHGEF4, WASF1, BTBD9, HAR1B, PRKCG, FGF13, NRGN, HS3ST5, HRH3, CTNND2, SPEF1, MGAT5B,
MAP2, LRRC4C, SNN, ATP2B1-AS1, EPB41L1, CHN1, CTNNA2, CDH4, HABP4, DLL3, THY1, BRINP1, OBSCN-AS1, AK5, NSF, ATP6V1H, AASDHPPT, NRG3, RASD2, TMEM158, CXXC4-AS1, FRRS1L, GABBR1, SNPH, CHRM4,
CSMD3, BCR, RGS14, TMEFF1, ZMAT4, LRRC4B, SLC35F1, LINC01250, APBA1, LINC02282, MMP17, KLF16, NR2E1, PACSIN1, NIM1K, NYAP1, SYN2, GRIA2, PREPL, TMEM132D, VSTM2B, TMBIM7P, KHDRBS2, CNMD, SOX1,
FAIM2, NECAB1, MORN4, HSD11B1L, PCDH10, WNT8A, PALM, GLRB, SLC2A13, LRRN1, BEX4, MLF2, HTR2C, BEX2, HTR1D, OMG, RGS9, KCNH3, POU3F4, CADM2, C11orf87, LYRM9, DCLK2, MAP7D2, CEP15,
LANCL2, MIR9-2HG, TAC1, GRID1, ATP9A, STMN3, SEPTIN3, DDN, TMEM132B, ROBO2, ANKRD34C-AS1, KCNA4, CNNM1, GRIK4, GRIN1, CHST1, GNG3, NCS1, UROS, HHIPL1, AMZ1, LINC01951, ASIC1, CSMD1, MAGEE1
